collagen type I trimer
Gallus gallus, Gene Ontology annotations

A collagen trimer containing alpha(I) chains. The most common form of type I collagen is a heterotrimer containing two alpha1(I) chains and one alpha2(I) chain; homotrimers containing three alpha1(I) chains are also found. Type I collagen triple helices associate to form banded fibrils.

Identifier: GO:0005584
Parent terms: is a fibrillar collagen trimer
Aspect: cellular component
Evidence codes: IBA biological aspect of ancestor; IEA electronic annotation; NAS non-traceable author statement

Genes annotated directly (2):
- COL1A1 (collagen type I alpha 1 chain): part of, NAS PMID:29853175; IBA; IEA
- COL1A2 (collagen type I alpha 2 chain): part of, NAS PMID:29853175; IBA; IEA
